# OB olfactory fiber layer

Organism: Mus musculus (genes given as human orthologs)
Source: Harmonizome dataset Allen Brain Atlas Adult Mouse Brain Tissue Gene Expression Profiles
Set type: tissue
Association: gene-tissue associations by differential expression of gene across tissues
Measurement: gene expression by in situ hybridization

High expression (1542):
SFRP5, TRA2A, ALX3, ARVCF, FBLN2, SYAP1, ATP1A2, CLDN5, CYP2J2, PRIM1, CASP2, RGCC, NRARP, ITGA7, PTN, C1QC, VSIG2, MMD2, SALL1, SPARCL1, MAFF, PRIMPOL, LRP4, JAM2, HES5,
IGFBP5, CCL11, CIMAP1C, ANKDD1B, COL9A2, UBA7, SERPINE2, P2RY12, NTN4, STOM, GJA1, ILK, RAB20, FYB1, RNF181, ADAMTS9, TSPAN11, TNFRSF19, EEPD1, LEMD2, HEYL, SENP7, APOOL, SELENOP, TTC28,
NTRK2, COL5A3, ANKRD60, WBP1, GUCY2F, FOXF2, KCTD21, GATA2, DLX2, MACROH2A2, PIK3R1, CLIC1, ANKRD34C, NFATC3, CEP63, ISLR, JARID2, RHOBTB3, ROM1, CNN3, LAMC1, CDK2, VTN, FGR, HAUS5,
FGD1, DCHS1, EOMES, SLC27A1, B4GALNT2, PKNOX1, MED9, PEX11A, MTOR, LNPEP, OGFOD2, YWHAE, WNT7A, CXCR4, ABCA1, ASIC1, PGM2, AMIGO1, PHYH, TMEM168, TNIP3, PNRC2, APOLD1, NAV1, CAND2,
GRHL2, GRIP1, SNAPC4, MCOLN3, GPSM1, AGBL5, ZDHHC18, SCNM1, ADCY8, PSME4, SCAMP2, C1QA, PTX4, FLT1, PRDM14, OR10W1, ATF5, CNTNAP4, PLCE1, WNT6, GAREM1, FRZB, NCF2, CEP57L1, SDR42E1,
SALL3, ZNF839, CDC42SE1, S100A5, CALHM6, TMEM266, ITGA6, LDB1, OXSM, SFRP2, UBASH3A, TMOD1, ARV1, HEY2, DNAJC4, DYRK1B, SEC61B, TMEM132D, ANKRD52, ZNF462, THBS2, KDM5C, TXNRD3, INHBA, FCGR2A,
ZNF729, TREM2, COL6A1, MANSC4, DNTT, TNN, NRTN, RIPOR1, NCKAP1L, MBOAT2, SCYL2, RNF215, FAF2, ZEB2, FAM124A, GRIK3, CNTROB, IL10RB, TSPAN15, ILF3, TKT, PRSS16, ZNF775, NUDT4, ZFP36L2,
SHANK2, SPARC, SNTB1, LHFPL3, TH, RAPGEF3, CASKIN2, SCN10A, NPVF, EPOR, TAF3, CNIH4, USP6NL, MYORG, TMEM117, GPAM, GCGR, PISD, ZNF385B, SPIDR, CTDSP1, KMO, PLAT, FILIP1L, CLPS,
TCERG1L, RAF1, TNFAIP2, ZBTB48, FRS2, FBXO22, APP, LY6G5C, SLC25A35, SLC1A5, EVX1, CD38, ZNF518B, NPAS4, SLC2A1, GPT2, BPIFB4, B2M, PRKAA2, XPO4, FURIN, DNTTIP2, LYPD4, C1orf198, CEBPE,
OSBP, PKN2, CDHR1, C11orf65, LGR5, RTL6, PITPNM3, PFKFB4, CLPTM1L, EVA1C, APOA1, TMT1B, FAM234B, NPFFR2, PRSS23, PDSS1, SEMA6A, PPP3CC, LRP12, TUSC2, ZNF516, IL17D, RP1, CDH4, HCN3,
ZNF12, KNG1, RGSL1, SRSF2, SLAMF7, STXBP3, UTP18, RAD51D, OSGIN1, CLDN7, BTG4, OSER1, LACC1, XRCC1, KCNJ10, INPPL1, RNF183, SAG, CYP21A2, SLC26A9, PIK3R3, SLC30A10, LHFPL2, MRGPRG, SRPRA,
ISY1-RAB43, SEC24C, ZNF598, NYX, CLK4, CACNG5, RBM5, RCOR2, FASN, LCAT, IER5L, CCL24, CSN2, CCDC181, HADH, FCER1G, PLA2G4E, ROBO4, ANO9, SLC22A13, PNMT, ZMYM4, KPNA7, LRRC55, SLC46A3,
ZNF385A, PM20D1, FSTL5, TAF12, OR13A1, PLA2G4B, DEPTOR, GYPC, PDGFD, UNK, KDM8, SOX30, ZNF202, GARIN5A, KLHL5, TIMP3, TBX3, TRMT11, DDX17, OPN1LW, ASIC3, WRAP53, FMOD, TP53INP2, COL24A1,
PLPP7, OTOP2, MAVS, CCL25, RPS27L, FN1, BICC1, CD93, ITGB1, OR4D6, DERL3, TREML1, LASP1, PPM1J, FAM184A, MARVELD1, TMTC1, SYDE1, AKAP13, ZKSCAN5, C1QTNF9B, SMARCD1, CD2AP, VPREB3, VSIG8,
KCNAB3, NFKBIL1, USP21, ZRANB1, BEST2, ITGAL, PREP, PWP1, IQCK, HTRA3, HYAL3, HOMER2, TNPO1, ADORA2B, LGALS3BP, DAPP1, EVI5, DDX6, SOX8, SASH1, SNX20, SERPINB12, FOSL1, PCDHB15, CYP24A1,
PYGO1, CDT1, CLEC12B, ARHGAP45, TMEM37, MAP3K1, LHFPL6, NPY, ORC5, ABL2, PPRC1, RPL13, TFE3, PHF14, OMP, ZNF786, BMF, TMEM176B, KHK, KLF12, IHH, NUP188, ASPDH, SEC16A, CTBP2,
TM6SF1, BBC3, LYSMD4, XRCC3, PHPT1, ATP8B2, CCR3, HEXB, SLC16A4, ITGAV, PLIN2, TAF15, SREBF1, PCDHGA12, ZNF865, MBD4, CTSV, STOML3, LTC4S, MLST8, EIF2AK2, SCGN, VIM, OR9Q1, CXCR1,
TAF6, ABHD4, CERS6, WSB1, PTPRO, RAB3B, UBE4A, SLC35D4, SPRY4, SLC18A1, IRX4, CD68, ZBTB38, SLC7A2, NUF2, ANTXRL, ARID3B, PLPPR5, NELFE, SSC5D, ELF1, RSBN1, RRAGD, GCNT1, SVBP,
KLHL34, EPAS1, PTGS2, PCBP3, PMEPA1, TXLNB, CABP5, ENTPD1, FST, CD247, CYP11A1, SPHK2, HTRA2, JAGN1, CCDC83, PNLIP, ANGEL2, GAPT, PRCC, FHIP2A, BICRA, FADS2, ASIC4, TEAD4, TICAM2,
TSC22D1, CSN3, COMMD7, TMEM229A, ERLIN2, SESTD1, FXR2, RTL4, EXOC3L2, HORMAD1, COLEC12, TM9SF4, ACVR2B, STAT1, CCN2, PTPN13, PDX1, WLS, TEX55, NUDT16, CHST15, SARM1, TARDBP, CNOT9, COMMD3,
PCDH10, SEMA6C, TIAM2, FKBP5, IL1B, THEM5, APOA2, GOT1L1, VSIG4, OR1Q1, ALDOB, CMTM3, IGFBP2, ETFDH, RBM34, PPFIBP1, TNRC18, FXYD1, COL5A2, BAG4, KLHL22, PPIC, VWA2, TP53I11, ARHGEF16,
TRIM17, SLC25A10, XPNPEP1, CLVS1, CACNG2, VEGFA, PRSS46P, PCDHGC4, CIZ1, LIMS2, RETN, RAMP2, FSCN1, OR4E2, FGF8, TMCO6, STOX2, FAM89B, UMPS, SOS2, POU3F2, ITM2A, FAM171B, TSHZ1, DUSP2,
PLEKHA1, PRSS27, KANK3, LYG1, CACNA1D, FADS1, RLBP1, BGN, LANCL3, KLHL31, TMEM185B, ARHGEF1, PRR23A, CPNE8, EVC, PCYT2, ITGB4, CNOT3, CSDC2, IL13RA2, CRTC3, SPO11, TRH, IMPG2, PCDHB5,
SNAPC3, MASP2, CCDC88A, RASAL3, GTF2H1, PAG1, DOLPP1, HTATIP2, CCDC122, MYOD1, CTSS, PLD4, SP8, CPA6, EPHB3, ZBED3, CCNJ, CDKN1A, IGDCC3, FLVCR2, VASN, ISX, AQP7, SUZ12, HAS1,
USB1, CTBP1, REEP6, FAT4, FHIT, LAMA4, TMEM128, AMZ1, UACA, LAMA3, CTTNBP2NL, RNASE10, AZGP1, MXD3, SPOP, GNAI3, DDX51, ARID3A, REC8, ADGRG1, SIPA1L1, HTRA1, SMIM3, ZC3H11D, ESYT2,
GMNC, MED8, RASA2, RBM20, NUMB, TOR1B, NUP98, SYNPR, HYAL4, ABHD5, MCMDC2, GALNTL6, CUL2, VANGL2, TAX1BP1, DFFB, TLR6, TRMT9B, NMB, SON, IFITM3, INTS4, REG3G, LUC7L2, SRSF9,
DPP3, CFB, KIF23, RIPPLY3, ACSBG1, MMP25, RDH16, PFN4, SLC25A45, ADAM10, SGCZ, HDGFL2, GSTM5, ATXN1, OPHN1, TGIF2, RPS6KB2, FABP12, SOX15, CARNMT1, MUC15, QTGAL, NKTR, ID3, ATF6,
TIMM29, IL1RAPL1, SSB, CLPSL2, MBD2, AMELY, NET1, NRSN1, RNF223, SEBOX, PLP2, CMIP, RAB17, CHMP2B, ORMDL1, RASA3, APOC2, APC, UGT2A1, SLC35B3, PHF12, POLR2A, TULP3, TMEM163, SEMA3G,
ADIPOQ, CCR10, MIER3, HOXC12, DENND2B, SLC20A1, SLC9A8, LRRC1, EEIG1, ING3, TSACC, SLC16A10, NEU1, CD55, BCL3, GPR18, CYBA, PRXL2A, ZBTB7B, EPYC, DLGAP4, NEURL3, MFSD11, ZNF608, OARD1,
HDAC5, SLC34A1, CD2, VWA1, SMTN, POSTN, PLSCR4, PHF7, RSPH6A, PRSS57, SOX4, RRH, PADI3, MAML3, CDCA8, DPH2, HCN4, ESM1, OLFML1, CLN6, DDO, CSK, ADHFE1, RALB, SLC1A3,
SLC35A1, ADAM12, C20orf141, LY86, CLIP1, C11orf24, VASH2, TRDN, ACKR5, FOXC1, TTLL1, ANO4, MEIS2, FBXL7, KXD1, RASIP1, PACSIN2, NSMF, GABRB3, ART1, PPP4R1, LPAR1, GGT1, MRGPRX3, MED25,
ARHGDIB, SH3RF1, NQO2, PPP1R3C, MPST, PSIP1, TNFRSF13C, RIPOR3, ZSWIM3, F2, C18orf54, HYCC1, ZBTB14, LRRC14B, TMUB1, CERS5, GNG4, SEMA3F, ZNF14, THAP2, ZBTB12, HLX, RRP36, LGR6, XAB2,
ZCCHC24, FHIP2B, ZC3H7B, ALG8, SLC30A2, TTPAL, SOD3, CSF2RA, FAM135A, TP73, THBD, NR2F1, SLC2A4, PDGFRB, TNFAIP8, ARFRP1, CCDC171, TASOR, SGF29, GRIA4, CHST4, IFNAR1, IFIT2, TBX2, ABCD3,
EPB41L2, TOR1AIP1, RPP21, CST3, CDK2AP2, RIN2, SCUBE1, NXPH1, CDKN1B, RNASE2, IRAK1, CTLA4, TOR4A, PRDX6, FBXO7, EFS, INPP5J, CD300A, EYA2, ST7, PCDHGC3, FRYL, ZNF711, BYSL, CHST11,
CYB5D2, RASSF2, URM1, DES, ITIH5, PCDHA6, TMEM171, CHFR, ASB9, WHRN, WIPI1, BRWD3, SMARCC2, RASA4, OR4Q3, TJP1, MAP3K21, ZNF664, PDGFB, ABHD2, KCTD12, SEMA4B, NAB2, GLDC, CD63,
GGPS1, PEX5, COMMD3-BMI1, PLEKHG6, PARP3, PCGF2, CCNA1, BCL2, RNF214, GSTCD, CTSK, KMT2C, APOBEC3B, FAM162B, KCND3, SOX14, TLE2, PDE1C, SLAMF9, ALKBH8, CDK5RAP1, BMP10, ZNF583, SCARA5, PCDHGA11,
PACSIN3, MYD88, ADGRF4, CAV1, CCL2, KIFC3, FBXL19, PAX6, INSM1, AJAP1, NT5C2, TREX1, CRABP2, KIAA0040, GARIN5B, SPTSSB, TWNK, OSR2, CLMP, USP19, SACK1B, LRCH2, PPIB, PLA2G3, EHD2,
XPO5, TTC38, OPTC, DTX3, CD3G, SLC16A11, KIAA0513, ADAM32, PLA2G2D, ATG9B, EMP2, C9orf43, SSH2, UBN2, BMP6, ZMYM2, EGFR, PELI2, PYGM, INTU, SLC25A23, MITF, FASTKD5, CBLL1, BET1L,
PRRX1, RASSF7, SNX24, UGDH, HMGN1, RSU1, KLHL32, TGFBR2, ADGRE1, CCNT2, TSPAN4, PHGDH, KRTCAP2, SNAI1, CEP120, SLC25A20, GALK1, SEC22A, SERINC5, GNGT1, ANKRD39, FAM20C, ATP7B, BSDC1, PIGN,
ALDH2, RFX1, NUDT9, MYOZ1, ATP1A4, TGM4, IBSP, TMEM217, LINS1, DRC5, ACAP1, GJD2, IL2RA, AIRIM, INSYN2A, WBP4, GBE1, TLR1, ZNF3, OTOL1, SYT10, IFNA4, PIK3IP1, NHERF1, DNMT1,
CYB5D1, UBN1, ABCB10, DOCK2, TIPE2, PADI4, KCNE4, RGL3, HSF5, PLEKHS1, SLC22A25, SKIDA1, TCIRG1, NFXL1, FADD, CLDN4, STRBP, SUOX, MMP14, CLEC10A, COMMD1, ATAD5, DDX60, RNF151, MPEG1,
MMS19, DNASE1L3, ZNF804A, RBM15B, HIPK2, DTD2, CENPB, FASLG, SLC7A5, IRF2BP1, SLC67A2, TADA1, ERVFRD-1, NT5E, DMRTC2, FOS, NAB1, LRCOL1, ZNF446, BCL2L11, UQCC6, VHL, SH3BP4, RAPGEFL1, MPP2,
STARD6, FAT3, LMCD1, PCDH20, HTR5A, PDE5A, BMP2, SLC9A5, NEUROD2, MYF5, IL25, PLIN1, SLC26A11, GDPD4, IPO13, CENPU, NOTCH2, ROBO2, CYP2C8, GCM2, BAMBI, SLC31A2, CDCP1, DECR1, ARHGEF12,
ANGPTL4, ALPK1, CYYR1, CHERP, NRROS, GFY, ARHGAP33, DPF1, MFSD2A, RPRD1B, AHCYL2, PTGDR2, CDH20, ALOX5, HSPA12B, NDNF, KDM5D, RFX3, MIA2, SNAPIN, GALNT15, TMA16, KIF26B, F3, ABAT,
STRA13, NMRK1, DNMT3L, LAX1, SH3YL1, ACVR1, ZC3H4, CCNK, C14orf180, UGT2B28, GTF2E2, SEMA3C, SLC4A4, ASXL3, MZT2A, ANKRD23, MLLT1, SLCO1B3, CD14, GLP2R, TBC1D23, GPX5, ITGAM, PLEKHA5, CCDC12,
PAQR6, PIK3R6, MTHFD2, RHOBTB1, CITED1, NFATC1, SP110, USP54, EGLN3, MAP7D3, SLC25A18, CARD6, KCTD19, TRPC4, DCAF17, UTRN, GUCY1A1, MCTP1, MAST3, CENPE, PSORS1C2, GAMT, CXCR2, CGA, TMEM219,
MYB, TXNDC17, MPV17L2, KDM2A, ZFP28, IRGC, ANXA6, MKI67, KCNK5, PACRGL, SMC6, TBX6, SP2, XPA, GABBR1, CDC37, TMEM234, PLEKHA4, CCR6, ABCA12, PTPRN2, ABHD12B, CNTFR, RPS13, ZNF770,
PIM1, LDLRAP1, MAN2B2, ZNF879, BSX, CDC73, PPM1E, BCL2L10, DNAJC5G, SPP2, ACER1, HELB, BLM, RALGAPB, MAF1, MAGT1, SERPINA10, DNLZ, MARCKSL1, SLC6A14, CCDC28B, COX17, SNX11, SCNN1A, STKLD1,
HMGXB4, BNIP5, IQGAP3, LYSMD3, AQP1, CYSLTR2, NAV2, SPATA20, CD163, SPATA31G1, MBD6, ZFP36, PROK2, LAP3, CDO1, ARG2, DACT1, LHX4, ADCY4, CASR, CASZ1, QPCT, HHEX, BCL9L, IYD,
BCL6, ZFYVE1, METRN, MRC1, NTPCR, CXADR, GUF1, DOCK7, CHML, POU2AF2, TIE1, CCIN, LIPI, NWD1, AAR2, RAB40B, HPGDS, CNN2, MED13, DLX1, MAGEA10, RHBDL3, SWSAP1, PAK4, PTS,
VILL, SPSB1, TEX46, MIDN, PBX3, MESP1, VAMP7, VIPAS39, PRSS12, TMEM97, HIF3A, MACROD1, DEF6, UTP3, STAC2, DNAJC19, REX1BD, OR52J3, RAB37, ZBTB45, ZNF219, PSKH1, SGO2, GRM1, LIX1,
P3H2, KHSRP, CYTL1, FOSB, SPRYD7, HOXD12, HOXD3, AXIN1, STX17, KLK12, PCBD2, LZTFL1, MIDEAS, KLF3, F11R, CASTOR2, FOXD4, TMEM100, BRF1, SLC5A2, PRDM10, WIZ, MYBPC2, CNTLN, GLIS1,
DPT, MVP, PRKCSH, HACL1, MKRN3, LRIG1, RPA3, DBI, PPT2, SMOC1, VSTM4, FAM90A1, SLC16A8, MXD4, POLB, CCDC80, GSE1, LGR4, YPEL2, DYNLT4, KLHL29, GRXCR2, FHL1, ARMH1, NUDT2,
KCNK16, CRYBG1, HGS, NUDCD2, CFAP54, GGNBP2, MOGAT1, MORC4, CETN1, TIMP2, SUSD4, SNRK, ESYT3, PRDM16, PLA2G2E, SLC25A19, PAPOLG, SINHCAF, ADAMTS19, TRERF1, OR11A1, FAM163B, PPP2R1A, RELN, TTYH3,
CKAP2L, ZCCHC8, ABI1, RAI2, ZG16, SOS1, CARMIL1, NRIP3, RAB10, CLEC4D, SRGAP3, IMPA2, MORC2, IL18R1, SAPCD2, CXCL14, TXNIP, TCL1A, CD47, PSMD10, YES1, IQSEC3, XKR5, HPSE, C3AR1,
ADARB2, SPMAP2L, TP53BP2, OTOP1, MYO1G, CHD1, TMEM109, COL16A1, UBXN2A, CPNE4, GNB3, PTGIR, FCRLA, FGF12, DUSP7, EIF4A1, EVI2B, GSAP, MGME1, PLCZ1, STAB1, GORASP1, ATP6V0A1, PWWP2A, FETUB,
ATXN7L1, DDIT3, MLC1, BNC1, TNFRSF13B, NCOR2, CPNE2, MRPL27, SQOR, COL11A2, C5orf34, LYZ, BCAR3, UBIAD1, TBC1D1, NID2, DIO2, CTDSP2, SPEN, CA12, ETNPPL, NKAP, LAD1, PGK1, SLC2A8,
SYCN, GMEB1, SLC15A3, PRKG2, TCEA3, ZSCAN20, SORCS2, OXSR1, TAS2R7, PDZK1IP1, HENMT1, CTNNAL1, EPOP, LRRC2, STRA6, SIX2, TNS2, KIRREL3, FCF1, TRIM28, ABL1, IGLON5, TTC13, LY6G6C, EFEMP1,
ADORA3, TRIB1, NUP54, ACOT1, LEFTY1, DLX3, MORC1, GDF1, PHF3, CCND1, SAXO2, MOCOS, LRRC63, RBBP8, NUP107, SERTAD3, ZBTB24, RAB12, CCKAR, TCF4, ZNF623, CTDSPL, MFRP, FPGT, MAN2A2,
RMND1, KITLG, DNAH10, HOXD1, SBNO2, TMEM9, SRPK1, MRPL57, PEX26, SVIL, TOP2B, SLC25A38, OASL, IMP3, POLR3B, CCR1, FOXP3, SULT1C3, PDE6D, SMARCE1, ALOX12, MAPK12, TSLIG2, SLC35F5, CD248,
AP4S1, RASSF3, RAD17, SMAD1, BTG1, SELL, XCR1, PTAFR, MKNK2, PITPNM2, CCDC106, RSPO3, TEK, STAT5B, UNC79, G6PC1, TMEM204, HIVEP2, TCF12, HOXC13, ANKRD10, TNFRSF10A, BRD2, RABEP2, PHF6,
SETD2, CD53, ATF7, PLA2G2F, IVD, ZNF2, BUB1, KLK3, FXR1, DCX, IL2RB, GPR160, GPHN, NIFK, PUM2, OR1N2, SLC13A3

Low expression (92):
BLOC1S6 AFF3 SECISBP2 EIF4G3 WIPI2 MIB2 SUPT3H RABEPK DVL1 PANK4 TIMM8B TAPT1 MRPL22 SLC71A1 EPPK1 PPID KPNA3 KLHDC10 FRMD5 MORN1 PDCD6IP PTPRCAP HMX3 SLC35H1 EPHB2
VPS41 FAM135B SLC39A11 TDRP AGPAT4 ROCK2 OGFOD1 TMEM72 BEND6 TEKTL1 GDF5 ATMIN SRP54 CNTNAP1 CFAP52 KAT14 CYP8B1 PGLYRP1 HPCA ALG6 ZNF616 MPDZ LHX1 GSKIP GPRIN3
ATP5IF1 VTI1B TPH1 PHKG2 ATL1 KAZN ADGRL3 MAP2K3 TAF9 SFXN3 MEGF8 MAP4K2 SSBP3 FBXL18 BAX CHRNA4 AMT DSG3 LOXL2 PSMB7 INTS3 SDR39U1 ABLIM2 LOXL4 APBB1IP
CDC5L LTN1 AGTPBP1 SGK1 POLR2F COLEC11 TRAIP ACTR3 MAP3K8 RGS18 CD274 HSPBAP1 UBE4B SKP1 ATPSCKMT TFR2 FAR1
